Organism: Rattus norvegicus
Source: Alliance of Genome Resources disease annotations
Evidence codes: IEA electronic annotation

Associated genes (1):
- Elp2 (elongator acetyltransferase complex subunit 2): implicated via orthology, IEA based on ELP2 (Hsa)

Disease: autosomal recessive intellectual developmental disorder 58
An autosomal recessive intellectual developmental disorder that has material basis in homozygous or compound heterozygous mutation in the ELP2 gene on chromosome 18q12.
Identifier: DOID:0081220
Synonyms: ELP2-RELATED CONDITION; ELP2-RELATED DISORDERS; INTELLECTUAL DISABILITY, AUTOSOMAL RECESSIVE 58; Mental Retardation, Autosomal Recessive 58; MRT58
Parent terms: is a autosomal recessive intellectual developmental disorder
